cardiac muscle cell fate commitment
Homo sapiens, Gene Ontology annotations

The commitment of cells to specific cardiac muscle cell fates and their capacity to differentiate into cardiac muscle cells. Cardiac muscle cells are striated muscle cells that are responsible for heart contraction.

Identifier: GO:0060923
Synonyms: cardiomyocyte cell fate commitment; heart muscle cell fate commitment
Parent terms: is a muscle cell fate commitment; is a cardiac cell fate commitment; part of cardiac muscle cell differentiation
Child terms with annotated genes: cardiac pacemaker cell fate commitment (2)
Aspect: biological process
Evidence codes: IDA direct assay; IMP mutant phenotype; ISS sequence or structural similarity

Genes annotated directly (4):
- ACVR1 (activin A receptor type 1): involved in, IMP PMID:19506109
- MIR19B1 (microRNA 19b-1): involved in, ISS
- WNT3A (Wnt family member 3A): involved in, IDA (causally upstream of positive regulation of cardiac muscle cell differentiation) PMID:20559569
- WT1 (WT1 transcription factor): involved in, ISS

Further genes annotated to more specific terms (2):
TBX18 TBX5
